Organism: Homo sapiens
Source: Harmonizome dataset Pathway Commons Protein-Protein Interactions
Set type: interacting protein
Association: protein-protein associations from low-throughput or high-throughput protein-protein interaction data
Measurement: association by data aggregation

Genes (3):
- FOS (Fos proto-oncogene, AP-1 transcription factor subunit)
- HOXB1 (homeobox B1)
- PBX1 (PBX homeobox 1)

Set: PKNOX2
PBX/knotted 1 homeobox 2. Homeodomain proteins are sequence-specific transcription factors that share a highly conserved DNA-binding domain and play fundamental roles in cell proliferation, differentiation, and death. PKNOX2 belongs to the TALE (3-amino acid loop extension) class of homeodomain proteins characterized by a 3-amino acid extension between alpha helices 1 and 2 within the homeodomain (Imoto et al., 2001 [PubMed 11549286]).[supplied by OMIM, Oct 2009] (NCBI Entrez Gene Database, 63876)
Link: http://www.ncbi.nlm.nih.gov/gene/63876
